Organism: Rattus norvegicus
Source: Gene Ontology annotations
Aspect: cellular component
Evidence codes: IBA biological aspect of ancestor; IEA electronic annotation; ISO sequence orthology; ISS sequence or structural similarity

Genes annotated directly (4):
- Ern1 (endoplasmic reticulum to nucleus signaling 1): part of, IBA; IEA; ISO
- Ern2 (endoplasmic reticulum to nucleus signaling 2): part of, IBA; IEA; ISO
- Map3k5 (mitogen-activated protein kinase kinase kinase 5): part of, ISO
- Traf2 (Tnf receptor-associated factor 2): part of, ISS (existence overlaps response to endoplasmic reticulum stress); IBA; IEA; ISO

GO term: IRE1-TRAF2-ASK1 complex
A protein complex of the endoplasmic reticulum membrane that consists of IRE1 (Inositol-requiring enzyme-1), TRAF2 (TNF receptor-associated factor 2) and ASK1 (Apoptosis signal-regulating kinase 1, a MAP3K).
Identifier: GO:1990604
Parent terms: is a membrane protein complex; is a endoplasmic reticulum protein-containing complex; part of endoplasmic reticulum membrane
